Transcription factor: GATAD2A (GATA zinc finger domain containing 2A)
Species: Homo sapiens
Database: ChEA3 tissue library, adipose
Content: genes co-expressed with the factor in samples of this tissue

Co-expressed genes (300):
HCFC1, DOT1L, CAPN15, AP3D1, INTS1, MYBBP1A, PHRF1, EIF4G1, ABL1, SCRIB, AXIN1, DHX37, DHX34, SMARCA4, FZR1, PLCB3, CTDP1, TCF3, RAI1, NACC1, PTBP1, SNAPC4, CABIN1, ATAD3B, RABL6,
GAK, GMEB2, PPP6R1, NCOR2, SHB, RAVER1, ERF, CACTIN, LRWD1, ZNF598, GNA11, CSNK1G2, TMEM201, PCNX3, PPP1R37, PAK4, SIPA1L3, TRIM28, KHSRP, EPN1, POLD1, SAMD4B, SCAMP4, ATP13A2, SGTA,
DNAAF5, PRRC2A, LMNA, BCAR1, RFX1, DDX54, PPAN, RABEP2, TICAM1, ARHGAP39, GTF3C1, HGS, ANKRD11, TRIM11, NOL6, VARS1, RNH1, ARHGEF18, ATP13A1, THOP1, NACC2, CARM1, DVL1, RRBP1, DNMT1,
PIP5K1C, FKRP, ELL, ARFRP1, RBM10, CEP170B, KDM4B, ASB6, FOXK2, MLLT1, ZNF574, MRTFA, ZNF282, NDOR1, TNRC18, PLEC, CTB-50L17.10, UBA1, RPTOR, CLIP2, NELFA, ANKS3, CAD, ARHGDIA, ZBTB17,
SH3GL1, GNB1L, CTBP1, ZNF628, FLII, TBL3, SBF1, PIAS4, E4F1, PIEZO1, PPRC1, CHERP, ZBTB7A, PPP5C, PPP1R10, GPSM1, DMWD, C19orf47, ST3GAL2, MGRN1, DHX30, LRFN4, GCN1, ZC3H3, RARA,
RNF216, PLXNA1, MAP1S, ZNF668, SBNO2, ADAT3, UPF1, PLXNA3, DBN1, ZBED4, SEC16A, C1orf159, RRP12, OSBPL5, RNF126, HOMER3, SCAF1, MYO9B, INPPL1, CBX6, SSBP4, MBD3, ZNF213, ABHD16B, BICRA,
DENND1A, MARK4, MEX3D, APBA3, SYDE1, IPO4, KIFC3, FLNA, ATAD3A, RANGAP1, IRAK1, WIZ, PIGQ, ANKRD52, BAHCC1, TCF25, GBF1, FLNC, PPP1R26, ORAI1, NOC4L, RTEL1-TNFRSF6B, DNM2, ZFPM1, TRMT61A,
TXLNA, TCOF1, KRABD3, SCYL1, FAAP100, CAPN10, KDM5C, IRF2BP1, FBRS, ATG9A, SEPTIN9, LMNB2, SMG9, CLEC16A, CDC42EP1, STRN4, BTBD2, CANT1, MED25, MED26, RIN1, MEN1, VAV2, U2AF2, SLC7A1,
TELO2, TLNRD1, WDR4, KLF16, CLCN7, HIC1, NCLN, KLHL17, PFKL, ZC3H18, PRR12, AP2A1, MAP3K10, ZNF787, ERCC2, LLGL1, SACK1G, BRD1, SRM, TGFB1I1, VAC14, PDLIM4, URB1, ZC3H7B, POLR1A,
EME2, MTA1, RANBP3, HSPBP1, PELP1, NECTIN2, BRD4, FARSA, TNFRSF1A, CEP131, CAPN1, NPHP4, LRRC41, ZDHHC8, CIC, TSC2, MED22, RP11-958N24.1, MICALL2, DAGLA, TMEM250, BOP1, PI4KA, ACTN4, CORO1B,
ATXN2L, LONP1, NOC2L, NCS1, PANK4, LMF2, DAPK3, NAB2, MBOAT7, KATNB1, ELAVL1, TONSL, SETD1A, UBE2J2, TRABD, POLR1G, ASPSCR1, RNF40, STX1A, DAGLB, NIBAN2, DUS3L, POLRMT, SPATA2L, PITPNM2,
CBARP, TUBGCP2, ZFP64, ZNF865, RUSC2, PLEKHM1, AP5Z1, TECPR2, PTPN23, VASN, POLR3A, INCENP, NELFB, PLOD3, SLC75A1, MIB2, NUP188, LRRC8A, CBX4, RRP1, BRF1, RUVBL2, ZNF579, CA5BP1, COLGALT1
